MESP1 (mesoderm posterior bHLH transcription factor 1)
Homo sapiens, ChEA3 tissue library, cervix

Content: genes co-expressed with the factor in samples of this tissue

Co-expressed genes (300):
EMD, GARIN5A, UBL4A, C1QL1, ZNF653, ZNF672, ECE2, TCF3, NFKBIL1, ARAF, PRSS36, MISP, RP11-5P18.10, NUDT18, THOP1, SAMD1, ELK1, FA2H, CPTP, CRIP1, RP11-259G18.1, HMG20B, SYDE1, AGPAT2, SRMS,
DVL1, PPME1, PRR14, ACADS, TMUB1, ZNF524, DNAAF5, PEMT, ALDOA, HSPBP1, PRDM12, RNF208, NOL3, NR2F6, S1PR4, EVPLL, PARD6A, ITPKA, LHX2, FNDC11, ZNRF2P1, VSIG10L, LRRC61, RASSF7, REPIN1,
SAMD10, ZNF768, SAC3D1, RPP25, SLC25A39, THAP11, SERPINF2, RAVER1, NT5M, WFIKKN1, APEX2, MEN1, PAQR4, SPINDOC, KIAA0319, NLRX1, PIERCE1, TEAD4, FBXL16, GCHFR, INTS15, POLD1, CDC34, FAAHP1, C1QTNF12,
TTC9B, GRIN1, RASGEF1C, OSBP2, NSMF, MATK, DUSP9, GIT1, SCNN1D, ENDOG, FARSA, ZNF837, SF3A2, FKBP8, FOXF2, ABCD1, ABHD14B, UBL7, GTPBP3, THAP4, GYS1, HSD17B1P1, TK1, WDR18, PRDX2,
ALDOC, NUDT8, B4GALT2, TESC, RPL18, TMCC2, LMTK1, FZD10, NR1H2, PCSK4, PLIN3, FRS3, ASF1B, CDR2L, DOHH, UBE2M, CCNO, PREB, MAP3K10, CYBA, PFKP, AMHR2, E2F1, NOXA1, FAM131C,
PGK1, EIF3B, TSPAN8, EGLN3, CERS1, ANGPTL6, NCLN, FAHD2P1, SLC27A3, HYAL3, SETD1A, PPP6R1, CDK16, C19orf73, PKM, GORASP1, TMEM9, WIPI2, MRPL28, RP11-298A10.2, AC007325.4, GAPDH, FCHO1, PYCR1, IP6K1,
EFNA3, HOXC10, GNMT, SYNGR4, ACD, KCNH4, CA9, MPG, MTFP1, DNER, ABTB1, PTPRR, PCIF1, POLR2E, SSBP4, EIPR1, DMTN, DCAF15, ANO8, BABAM1, UNC119, AC112497.1, LY6K, GDF1, ZNF579,
MEGF6, KRT8P26, ZNF784, MNX1, TMEM259, DHRS7C, MAP1S, TFE3, RPS5, IGLJCOR18, PACSIN3, UBQLN4, KRT10, TIMM17B, DOK4, STK32C, FBXL14, MED25, IRAK1, SLC19A1, DNAAF3, USP21, CDKN1B, PARP3, RAB40C,
BTBD2, PSMG3, ARRDC2, AGAP3, METTL26, ZNF865, ENO2, PDXP, LRP5, RP11-5A19.5, DDIT4, ITGA5, MLST8, TUBG1, POMGNT2, TBC1D3C, PRMT1, PRSS21, KCNQ4, GKN1, PTBP1, RCOR2, CCR10, OTUD5, TEX36,
COA4, POLD2, DDA1, EEFSEC, LDHD, SDHAF1, DDX54, C11orf86, BORCS6, SEMA3B, PRKCG, CPNE9, U2AF2, NHLRC4, SENP3, CDPF1, EFNA4, TNK1, MRPL12, VKORC1, TCEA2, PDE6G, TM4SF1, RAP1GAP, SLC2A4RG,
TWF2, RUVBL2, MFSD12, TMEM221, BMP6, SAPCD2, ALG1L6P, ECHS1, FAM53A, KRT8P43, IFRD2, MGAT4B, RNASEH2A, PLP2, SCAMP3, IMPDH1, NDRG1, SH2B2, RHAG, FOXC1, HPCAL1, NACC1, RP11-666O2.5, DPH2, DDX41,
MAPKAPK3, BAG6, NAA80, SIX2, FGFBP3, SGTA, SLC6A10P, RP11-736N17.11, COPS7A, BBLN, C17orf100, SRM, IMP3, GPR137, NOC4L, SLC45A3, ZMYND19, PAGR1, RP11-415I12.2, FAM222A, SSTR5, PIH1D1, TMEM250, MIF, LUZP6
